# LS1034

Organism: Homo sapiens
Source: Harmonizome dataset CCLE Cell Line Gene CNV Profiles
Set type: cell line
Association: gene-cell line associations by copy number variation of gene across cell lines
Measurement: copy number variation by microarray

disease: colorectal carcinoma (Cell Line Ontology, CLO_0007396)

High copy number (373):
HAUS7 PPIP5K1 CKMT1B STRC FARS2 CDKN1B GPR19 GAPDH IFFO1 MRPL51 SCARNA10 NCAPD2 VAMP1 CD9 PLEKHG6 TNFRSF1A SCNN1A LTBR LINC01252 RHOV VPS18 SPINT1 GLIDR PRB3 APOLD1
MIR613 DDX47 MIR614 LOC100506314 GPRC5D FAM234B HTR7P1 GSG1 EMP1 CREBL2 LAG3 PTMS GPR162 CD4 P3H3 GNB3 USP5 SPSB2 CDCA3 TPI1 LRRC23 NTF3 RPL13AP20 ING4 PIANP
ACRBP PRB4 LPAR5 CHD4 NOP2 SCARNA11 COPS7A MLF2 DSTNP2 RPL13P5 LINC01559 GPRC5A GRIN2B ZNF705A CLEC4A POU5F1P3 HEBP1 DUSP16 DDX12P ARHGEF10 LINC00987 PZP2P PZP LOC642846 NANOG
NANOGNB CLEC4C FOXJ2 C3AR1 NECAP1 CD163 APOBEC1 DPPA3 GDF3 CD163L1 KCNA1 KCNA5 ANO2 INS-IGF2 TH MIR483 INS IGF2-AS IGF2 MIR4686 ZNF384 CD27 CD27-AS1 TAPBPL C12orf57
ATN1 SCARNA12 PTPN6 MIR141 ENO2 PHB2 MIR200C LPCAT3 C1R C1RL RBP5 EMG1 C1S C1RL-AS1 ACSM4 LOH12CR2 MANSC1 LRP6 BCL2L14 LINC00937 PHC1 M6PR KLRG1 RIMKLB A2M-AS1
A2M LINC00612 CLEC6A TAS2R31 GABARAPL1 OLR1 KLRD1 NDUFA9 DYRK4 AKAP3 RAD51AP1 FERRY3 FGF6 MAGOHB TAS2R20 TAS2R50 PRR4 PRH1 TAS2R13 TAS2R10 TAS2R9 KLRA1P TAS2R14 PRH2 KLRC1
TAS2R19 GALNT8 KCNA6 LOC100507424 RHNO1 FOXM1 VWF LOC574538 SLC6A12 CACNA1C-AS1 NRIP2 LOC283440 FKBP4 ITFG2 B4GALNT3 FAM66C CACNA1C-IT3 ETV6 PARP11 NINJ2 PRMT8 CLSTN3 PEX5 CRACR2A SPACA5
SPACA5B CACNA1C-AS4 CD69 CLEC1B CLEC12A CLEC2B KLRF1 KLRF2 CLEC12B CLEC2A CLECL1 CLEC2D LOC374443 KLRB1 CLEC4E CLEC4D AICDA MFAP5 A2ML1 CLEC7A CLEC9A CLEC1A KLRC4 TMEM52B FGF7P3
TAS2R7 TAS2R8 YBX3 FGF23 TAS2R30 DCP1B LINC00940 MIR3649 LINC00942 FBXL14 WNT5B PRB2 NBEAP1 TIGAR TULP3 LRTM2 ADIPOR2 TSPAN9 ATF7IP CCDC77 KDM5A RAD52 TAS2R42 MGST1 PRB1
BORCS5 PLBD1 GUCY2C WBP11 H2AJ H4C16 STRAP KLRK1 KLRC4-KLRK1 LMO3 CHIA STYK1 SKP1P2 CACNA2D4 SMCO3 C12orf60 ART4 EPS8 DERA ERC1 RERG MGP PDE6H ERP27 ARHGDIB
RERGL PTPRO KLRC3 IQSEC3 MIR3974 MTUS1 SLC2A3 SLC2A14 YARS2 FGD4 TAS2R46 SLCO1B3 DNM1L PKP2 H3-5 GOLT1B RECQL SPX ETFBKMT AMN1 RESF1 ALG10 PYROXD1 BICD1 SLCO1B7
SLCO1B1 PLCZ1 CAPZA3 DENND5B-AS1 TEAD4 IAPP LDHB GYS2 SLCO1A2 SYT10 AEBP2 KCNJ8 PDE3A SLCO1C1 LINC00941 LOC100506393 CACNA1C ABCC9 CMAS GPR158 CAPRIN2 IPO8 PIK3C2G FLJ13224 SINHCAF
DENND5B PLEKHA5 FAM90A1 FAM86FP TMTC1 DDX11-AS1 DDX11 SLC6A13 ST8SIA1 AMY2A ARHGEF35 KLHL42 TSPAN11 OVCH1 CHEK2P2 PLA2G4D PLA2G4E ETNK1 PTHLH C2CD5 KLRC2 LINC02915 KRTAP9-2 MIR627 ERGIC2
FAR2 TMEM87A CCDC91 MANSC4 REP15 MRPS35 TSLIG3B LINC02694 RASGRP1 SPRED1 LRRC57 HAUS2 GANC CAPN3 C12orf71 CDAN1 VPS39 PLA2G4F UBR1 MRPL42P5 TTBK2 DAZ1 RPUSD2 CCND2 KNSTRN
DISP2 PHGR1 GPR176 SNAP23 ZNF106 ANKRD63 CCDC9B SRP14 STARD9 EIF2AK4 LCMT2 ZSCAN29 TGM7 MAPDA TGM5 EPB42 TMEM62 CCNDBP1 IVD CHST14 BAHD1 TUBGCP4 TMCO5A

Low copy number (604):
ANXA5 INTU NUDT6 MFSD8 EXOSC9 ABHD18 SLC25A31 MAD2L1 HSPA4L MIR2054 PLK4 PP12613 CETN4P PDE5A BBS12 ANKRD50 CCNA2 SMIM43 FGF2 SPRY1 FAT4 LINC01091 RNF217 ADCY10P1 AFG2A
CENPF IL2 IL21 DNAAF5 PRKAR1B SUN1 ADAP1 GET4 BBS7 PRDM5 LARP1B ZNF462 ELK2AP ADAM22 MUC4 WNK1 LINC00648 BLTP1 ACVR2A ADAD1 KRTAP2-3 TNIP3 SH3PXD2B OR4C11 NOL9
PLEKHG5 TNFRSF25 HES2 ESPN MIR4252 NDNF LAMA2 LOC654342 KRTAP2-4 ATXN2 GGT7 DOK6 PCLO KLK2 GNB1L RTL10 ACOT7 FAM133DP ACTR3BP2 IP6K3 GSTTP2 GDNF TRPV1 TGFBR3 PRLR
TRPC3 NUP155 GGT8P THNSL2 FABP1 SMYD1 KRCC1 FOXI3 MIR4780 LRRTM4 RANBP3L LMBRD2 MIR580 SKP2 BRIX1 DNAJC21 RAD1 CAPSL IL7R EGFLAM-AS4 CATSPERT MIR3650 LIFR LOC646719 RPIA
EIF2AK3 SPMIP9 NADK2 TTC23L AGXT2 OSMR SLC1A3 CHN2 LINC01194 CPLANE1 ANKRD36BP2 TRIM49 AMACR C1QTNF3 RXFP3 UGT3A2 TARS1 MTMR12 MIR4279 C5orf22 GOLPH3 MAGEF1 WDR70 EGFLAM SRP72
THSD7B SNHG18 SNORD123 TAS2R1 TNK2 RPL35A DRC9 LMLN ANKRD18DP SENP5 LOC340113 SUB1 NIPBL FHOD3 BDH1 MIR4797 DLG1-AS1 CAMK2N2 SNORD66 EIF4G1 PSMD2 CHRD THPO CLCN2 FAM131A
POLR2H EPHB3 TACR1 EHHADH-AS1 C3orf70 MIR4436A MARCHF6 CCT5 CMBL SLC51A RNF168 UBXN7 SMCO1 NRROS WDR53 GSTT1 LOC391322 CEP19 PIGX FBXO45 FYTTD1 ANKRD33B TFRC PPP1R2 UGT3A1
DROSHA SPEF2 NPR3 ZFR HRG MIR922 DLG1 BASP1-AS1 FASTKD3 MTRR EHHADH CRYGS TBCCD1 AHSG FETUB LOC253573 PCYT1A TM4SF19 DYNLT2B TM4SF19-DYNLT2B ROPN1L ZDHHC19 SLC6A18 PAK2 LRCH3
ZNF622 UBE2QL1 MED10 LINC01018 SLC6A19 LOC220729 ECE2 BASP1 CFAP90 ADIPOQ ADIPOQ-AS1 SNORA4 MIR1248 SNORD2 SNORA81 SNORA63 RFC4 EIF4A2 NMRAL2P IGF2BP2-AS1 GTF2A1L STON1-GTF2A1L ATPSCKMT DAP LINC00885
RUBCN CLPTM1L MIR4457 OPA1-AS1 OPA1 MIR4458 LINC02145 SRD5A1 TENT4A MIR4636 PLCL1 LOC401177 SENP2 VPS8 MGC2889 PLAAT1 PRDM9 TMEM175 DGKQ DNAJB11 SST RTP2 TRA2B LOC100131635 PURPL
ATP13A3 GP5 ATP13A3-DT LINC00887 HES1 LOC647323 DPPA2P3 MIR4278 RTP4 RPL39L ATP13A5 TMEM207 LSG1 FAM43A SLC6A3 MELTF-AS1 C1QTNF3-AMACR MELTF VCX NSUN2 MIR4635 LOC100130744 OTULINL GMNC SNAR-I
LINC01020 MIR944 BCL6 IGF2BP2 CDH9 LRRC15 CPN2 RTP1 MASP1 CLDN1 CLDN16 PPIH IRX1 EHD4 SDHAP3 EXOC3-AS1 RIMKLA ETV4 DHX8 CDH6 SLC12A7 PMCHL1 SLC9A3-OT1 MIR4456 EXOC3
SLC9A3 TPRG1-AS2 LOC100506688 NKD2 ARB2A MIR4637 ANKH ZMYND12 PPCS LOC442132 TMEM41A KNG1 LPP-AS2 FLJ42393 LOC340107 LOC100507391 OSTN LINC01019 SLC45A2 OR4S2 MIR2117 OR4C6 LSP1P3 OR4P4 MIR4458HG
TRDN OTULIN MRPL36 PDCD6 AHRR ENTPD1-AS1 YBX1 P3H1 CLDN19 C1orf50 LOC100129924 SVBP ERMAP ETV5 LINC01963 XRCC5 PYDC2 P3H2 LOC728613 ARL4D NDUFS6 ICE1 MIR4277 DMAP1 CCDC30
LRRC14B IRX2-DT CCDC50 DGKG TMCO2 RLF CAP1 LPCAT1 TMEM53 KIF2C ZNF691 EMBP1 UTS2B ACAP2 UROD GUCA2B HYI MPL CDC20 MED8 ELOVL1 PDZD2 IRX4 MIR5584 CFAP144
TMEM125 C1orf210 TIE1 EBNA1BP2 CFAP57 PLEKHG4B IRX2 SLC6A9 CCDC24 DONSON SON PPT1 ZMPSTE24 COL9A2 SNORD55 RPS8 SNORD38A SNORD46 SNORD38B DNAH5 ZNF804B TERT TMEM44-AS1 HECTD3 GUCA2A
SZT2 MFSD2A SLC2A1-DT EIF2B3 BTBD19 DYNLT4 PLK3 BEST4 CRYZL1 ARMH1 GART PRDX1 MMACHC AKR1A1 MUTYH HPDL CCDC163 TOE1 LINC01144 ATP5PO SLC5A3 KLF17 ADAMTS16 MRPS6 NDUFS5
FOXO3 EDN2 SKINT1L CITED4 TMEM44 ZFP69B ZNF684 SCMH1 CTPS1 SLFNL1-AS1 SLFNL1 ALG1L2 TPRG1 B4GALT2 HEYL SNORA55 BMP8A MYCL TRIT1 SLC2A1 IL10RB-DT NBR1 IL10RB TMEM106A CCDC200
FOXJ3 LINC00310 DNAJC28 MB21D2 LINC00649 MACF1 FMNL2 KCNE2 SMIM11 IFNAR2 KNCN MKNK1-AS1 LOC285692 ARTN ATP6V0B LINC01548 SMAP2 KDM4A-AS1 KDM4A CCDC17 NASP IFNAR1 XXYLT1 GUSBP15 KCNQ4
SDHA CCDC127 NFYC-AS1 MIR30C1 MIR30E LINC00910 PABPC4 PPIE GNL2 EPHA10 DNALI1 RSPO1 AIRIM CDCA8 RPS15AP10 CEP72 PTCH2 TMEM69 GPBP1L1 KLHL27 SNIP1 MIR5581 MEAF6 RHBDL2 C1orf122
MANEAL MTF1 YRDC ATPAF1 MOB3C MKNK1 TEX38 EFCAB14-AS1 EXO5 DPH2 RIMS3 TMEM50B ADAMTS12 NT5C1A POMGNT1 TSPAN1 LRRC41 LURAP1 UQCRH FAAH NSUN4 PPIEL OLIG1 DMBX1 POU3F1
INPP5B UTP11 SF3A3 FHL3 SLC5A9 IFNGR2 ZFP69 ST3GAL3 NOS2 ZSWIM5 LOC729506 NFYC MARCHF8 RAD54L BMP8B HPCAL4 MAP3K13 IPO13 CLIC6 CYP4Z2P CYP4B1 CYP4A11 PDZK1IP1 TAL1 CYP4Z1
OLIG2 PABPC1P2 TESK2 GJA9 ZC3H12A GJA9-MYCBP RRAGC MYCBP FOXD2 FOXD2-AS1 FOXE3 CMPK1 MIR3659 LINC01343 LYRM9 PTPRF DLGAP3 FBXL7 GTF2H2B SMA4 EXTL2 SERF1A SERF1B OXCT2 ERI3
FOXN1 SPAG5 ALDOC RSKR UNC119 PIGS SPAG5-AS1 MIR4426 TMEM61 LOC100507634 MIR4422 LIPH LINC00160 EFCAB14 CYP4A22 LINC00853 RNF220 DMRTA2 PAXBP1-AS1 EPCIP LITATS1 ORC1 PRPF38A CC2D1B KTI12
BTF3L4 ZFYVE9 SLC13A2 MAST2
